Organism: Homo sapiens
Source: Enrichr library Rummagene signatures
Set type: gene sets mined from supplementary tables of open-access papers
Resource: https://rummagene.com/

Labelled down (119):
- ADRB2 (adrenoceptor beta 2)
- AHR (aryl hydrocarbon receptor)
- AKR1B10 (aldo-keto reductase family 1 member B10)
- AKR1B15 (aldo-keto reductase family 1 member B15)
- ALDH2 (aldehyde dehydrogenase 2 family member)
- ALOX12B (arachidonate 12-lipoxygenase, 12R type)
- AP1G1 (adaptor related protein complex 1 subunit gamma 1)
- AREG (amphiregulin)
- ARG2 (arginase 2)
- ARHGDIB (Rho GDP dissociation inhibitor beta)
- BBOX1 (gamma-butyrobetaine hydroxylase 1)
- BICD2 (BICD cargo adaptor 2)
- BNIP3 (BCL2 interacting protein 3)
- CA12 (carbonic anhydrase 12)
- CALML5 (calmodulin like 5)
- CAST (calpastatin)
- CAVIN3 (caveolae associated protein 3)
- CCN1 (cellular communication network factor 1)
- CD44 (CD44 molecule (IN blood group))
- CDSN (corneodesmosin)
- CEBPA (CCAAT enhancer binding protein alpha)
- CEBPD (CCAAT enhancer binding protein delta)
- CES2 (carboxylesterase 2)
- CLDN1 (claudin 1)
- CLDN17 (claudin 17)
- CLIC3 (CLIC family member 3)
- CTBP1 (C-terminal binding protein 1)
- DEFB1 (defensin beta 1)
- DSC1 (desmocollin 1)
- DSG1 (desmoglein 1)
- DUSP1 (dual specificity phosphatase 1)
- DUSP4 (dual specificity phosphatase 4)
- DUSP7 (dual specificity phosphatase 7)
- EGR1 (early growth response 1)
- ELK3 (ETS transcription factor ELK3)
- ELOVL4 (ELOVL fatty acid elongase 4)
- ENTPD6 (ectonucleoside triphosphate diphosphohydrolase 6)
- EPPK1 (epiplakin 1)
- EREG (epiregulin)
- FGFR3 (fibroblast growth factor receptor 3)
- FKBP5 (FKBP prolyl isomerase 5)
- FOS (Fos proto-oncogene, AP-1 transcription factor subunit)
- FOSL1 (FOS like 1, AP-1 transcription factor subunit)
- FOSL2 (FOS like 2, AP-1 transcription factor subunit)
- GADD45A (growth arrest and DNA damage inducible alpha)
- GGH (gamma-glutamyl hydrolase)
- GLS (glutaminase)
- GLUL (glutamate-ammonia ligase)
- GPX3 (glutathione peroxidase 3)
- HMOX1 (heme oxygenase 1)
- HSD17B4 (hydroxysteroid 17-beta dehydrogenase 4)
- IL1A (interleukin 1 alpha)
- IL1RN (interleukin 1 receptor antagonist)
- ITGB6 (integrin subunit beta 6)
- JAG1 (jagged canonical Notch ligand 1)
- JMJD7-PLA2G4B (JMJD7-PLA2G4B readthrough)
- KLF4 (KLF transcription factor 4)
- KLF6 (KLF transcription factor 6)
- KLK10 (kallikrein related peptidase 10)
- KLK11 (kallikrein related peptidase 11)
- KRT1 (keratin 1)
- KRT10 (keratin 10)
- KRT15 (keratin 15)
- KRT23 (keratin 23)
- LY6G6C (lymphocyte antigen 6 family member G6C)
- MAFB (MAF bZIP transcription factor B)
- MAFF (MAF bZIP transcription factor F)
- MAOA (monoamine oxidase A)
- MGLL (monoglyceride lipase)
- MXD1 (MAX dimerization protein 1)
- NUCB2 (nucleobindin 2)
- PALMD (palmdelphin)
- PEX3 (peroxisomal biogenesis factor 3)
- PFKL (phosphofructokinase, liver type)
- PFN2 (profilin 2)
- PHLDA1 (pleckstrin homology like domain family A member 1)
- PLA2G4A (phospholipase A2 group IVA)
- PLA2G4B (phospholipase A2 group IVB)
- POF1B (POF1B actin binding protein)
- PPARD (peroxisome proliferator activated receptor delta)
- PPIF (peptidylprolyl isomerase F)
- PPP3CA (protein phosphatase 3 catalytic subunit alpha)
- PRDM1 (PR/SET domain 1)
- PROCR (protein C receptor)
- PRSS22 (serine protease 22)
- PTGES (prostaglandin E synthase)
- PTHLH (parathyroid hormone like hormone)
- RAB38 (RAB38, member RAS oncogene family)
- RGS2 (regulator of G protein signaling 2)
- RGS20 (regulator of G protein signaling 20)
- RHCG (Rh family C glycoprotein)
- RNF141 (ring finger protein 141)
- RORA (RAR related orphan receptor A)
- RRAD (RRAD, Ras related glycolysis inhibitor and calcium channel regulator)
- S100A8 (S100 calcium binding protein A8)
- S100A9 (S100 calcium binding protein A9)
- SCEL (sciellin)
- SCNN1B (sodium channel epithelial 1 subunit beta)
- SDCBP2 (syndecan binding protein 2)
- SLC20A1 (solute carrier family 20 member 1)
- SLPI (secretory leukocyte peptidase inhibitor)
- SMPDL3A (sphingomyelin phosphodiesterase acid like 3A)
- SOX4 (SRY-box transcription factor 4)
- SOX9 (SRY-box transcription factor 9)
- SPINK5 (serine peptidase inhibitor Kazal type 5)
- SQLE (squalene epoxidase)
- STOM (stomatin)
- STX3 (syntaxin 3)
- SULT2B1 (sulfotransferase family 2B member 1)
- TGM1 (transglutaminase 1)
- TIMM17A (translocase of inner mitochondrial membrane 17A)
- TMEM40 (transmembrane protein 40)
- TNNT2 (troponin T2, cardiac type)
- TUBB (tubulin beta class I)
- UGCG (UDP-glucose ceramide glucosyltransferase)
- UPP1 (uridine phosphorylase 1)
- VSNL1 (visinin like 1)
- ZFAND6 (zinc finger AN1-type containing 6)
- ZFP36 (ZFP36 zinc finger CCCH-type)

Gene list: PMC4515125-embr0016-0863-sd14.xlsx-ST13C-Supplementary Table 13C Genelist Of Genes With Identified By P63 Knock-Down Or Knockout In Previously Described Studies
Study: PMC4515125
